# NONMMUG039523

Organism: Mus musculus
Source: miEAA, NPInter precursor

microRNAs (2):
- mmu-mir-212
- mmu-mir-21a
